Organism: Homo sapiens
Source: Harmonizome dataset DisGeNET Gene-Disease Associations
Set type: disease
Association: gene-disease associations curated from genetic association studies
Measurement: genetic association by data aggregation from genome-wide association and other genetic association studies

Genes (19):
- ACTR1B (actin related protein 1B)
- BTBD8 (BTB domain containing 8)
- CD274 (CD274 molecule)
- CDKN2A (cyclin dependent kinase inhibitor 2A)
- CDX2 (caudal type homeobox 2)
- CRP (C-reactive protein)
- DMBT1 (deleted in malignant brain tumors 1)
- FGFR2 (fibroblast growth factor receptor 2)
- HK1 (hexokinase 1)
- KRAS (KRas proto-oncogene, GTPase)
- KRT20 (keratin 20)
- LIAT1 (ligand of ATE1)
- MUC1 (mucin 1, cell surface associated)
- MUC2 (mucin 2, oligomeric mucus/gel-forming)
- NDRG1 (N-myc downstream regulated 1)
- PCNA (proliferating cell nuclear antigen)
- PEX12 (peroxisomal biogenesis factor 12)
- PMP22 (peripheral myelin protein 22)
- RNF43 (ring finger protein 43)

Gene list: Biliary Papillomatosis
A biliary tract neoplasm characterized by multiple papillary tumors in the intrahepatic and/or extrahepatic biliary tree. (Human Disease Ontology, DOID_5468)
Link: https://www.disgenet.org/browser/0/1/0/C1879344
